Organism: Homo sapiens
Source: miEAA, miRTarBase mature

microRNAs (58):
hsa-miR-1255a hsa-miR-1255b-5p hsa-miR-125a-3p hsa-miR-1261 hsa-miR-1301-3p hsa-miR-1304-3p hsa-miR-1307-3p hsa-miR-1323 hsa-miR-1343-3p hsa-miR-186-5p hsa-miR-190a-3p hsa-miR-23a-5p hsa-miR-23b-5p hsa-miR-297 hsa-miR-3133 hsa-miR-3165 hsa-miR-3606-3p hsa-miR-361-3p hsa-miR-3691-5p hsa-miR-3924 hsa-miR-3934-5p hsa-miR-3977 hsa-miR-4284 hsa-miR-4509 hsa-miR-4536-5p
hsa-miR-4638-5p hsa-miR-4660 hsa-miR-4731-3p hsa-miR-4772-3p hsa-miR-4790-3p hsa-miR-4801 hsa-miR-496 hsa-miR-5001-3p hsa-miR-5011-5p hsa-miR-5047 hsa-miR-513a-3p hsa-miR-513c-3p hsa-miR-548o-3p hsa-miR-567 hsa-miR-660-3p hsa-miR-6722-5p hsa-miR-6741-3p hsa-miR-6742-3p hsa-miR-6744-5p hsa-miR-6768-5p hsa-miR-6778-3p hsa-miR-6783-3p hsa-miR-6786-5p hsa-miR-6790-3p hsa-miR-6791-3p
hsa-miR-6821-3p hsa-miR-6829-3p hsa-miR-6836-3p hsa-miR-6849-3p hsa-miR-6852-5p hsa-miR-6890-3p hsa-miR-764 hsa-miR-939-3p

microRNA set: ZNF333
